Organism: Homo sapiens
Source: Probes & Drugs

Targets (11):
- AKT3 (AKT serine/threonine kinase 3): biochemical pActivity 5.75
- FLT3 (fms related receptor tyrosine kinase 3): biochemical pActivity 6.12
- GSK3A (glycogen synthase kinase 3 alpha): biochemical pActivity 5.48
- GSK3B (glycogen synthase kinase 3 beta): biochemical pActivity 5.48
- KDR (kinase insert domain receptor): biochemical pActivity 5.41
- LCK (LCK proto-oncogene, Src family tyrosine kinase): biochemical pActivity 5.92
- MAPK1 (mitogen-activated protein kinase 1): biochemical pActivity 8.7
- PRKACA (protein kinase cAMP-activated catalytic subunit alpha): biochemical pActivity 6.41
- PRKACB (protein kinase cAMP-activated catalytic subunit beta): biochemical pActivity 6.41
- PRKACG (protein kinase cAMP-activated catalytic subunit gamma): biochemical pActivity 6.41
- SRC (SRC proto-oncogene, non-receptor tyrosine kinase): biochemical pActivity 5.96

Compound: PD005404
